# negative regulation of glutamate secretion

Organism: Canis lupus familiaris
Source: Gene Ontology annotations
Aspect: biological process
Evidence codes: IEA electronic annotation

Any process that stops, prevents, or reduces the frequency, rate or extent of the controlled release of glutamate.

Genes annotated directly (1):
- TRH (thyrotropin releasing hormone): involved in, IEA

Identifier: GO:0014050
Synonyms: down regulation of glutamate secretion; down-regulation of glutamate secretion; downregulation of glutamate secretion
Parent terms: is a regulation of glutamate secretion; is a negative regulation of organic acid transport; is a negative regulation of amino acid transport; is a negative regulation of secretion by cell
Regulates: negatively regulates glutamate secretion
